C19orf47 (Homo sapiens): relations recorded in MSigDB transcription factor motif sets

C19orf47 has its expression controlled by ELK1; MAZ; MYB; SP1.